# MINK1

Organism: Homo sapiens
Source: miEAA, NPInter precursor

microRNAs (2):
hsa-mir-1301, hsa-mir-222
